Set: Glaucoma, Open-Angle
Species: Homo sapiens
Database: Enrichr library PhenGenI Association 2021
Set type: genes mapped to variants associated with a trait
Resource: https://www.ncbi.nlm.nih.gov/gap/phegeni

Genes (30):
- ABCA1 (ATP binding cassette subfamily A member 1)
- AFAP1 (actin filament associated protein 1)
- ARHGEF12 (Rho guanine nucleotide exchange factor 12)
- ATXN2 (ataxin 2)
- CAV1 (caveolin 1)
- CAV2 (caveolin 2)
- CDKN2B (cyclin dependent kinase inhibitor 2B)
- CDKN2B-AS1 (CDKN2B and CDKN2A antisense cis and trans regulatory RNA 1)
- DACT3-AS1 (DACT3 antisense RNA 1)
- EFCAB13-DT (EFCAB13 divergent transcript)
- FARS2 (phenylalanyl-tRNA synthetase 2, mitochondrial)
- GMDS (GDP-mannose 4,6-dehydratase)
- ITGB3 (integrin subunit beta 3)
- ITIH1 (inter-alpha-trypsin inhibitor heavy chain 1)
- LRP12 (LDL receptor related protein 12)
- MPP7 (MAGUK p55 scaffold protein 7)
- NCKAP5 (NCK associated protein 5)
- PMM2 (phosphomannomutase 2)
- PPM1A (protein phosphatase, Mg2+/Mn2+ dependent 1A)
- RBM8B (RNA binding motif protein 8B (pseudogene))
- RPL21P27 (ribosomal protein L21 pseudogene 27)
- RPL23P9 (ribosomal protein L23 pseudogene 9)
- RPS15AP4 (ribosomal protein S15a pseudogene 4)
- SIX1 (SIX homeobox 1)
- SIX6 (SIX homeobox 6)
- SLC44A1 (solute carrier family 44 member 1)
- TCIM (transcriptional and immune response regulator)
- TMCO1 (transmembrane and coiled-coil domains 1)
- TXNRD2 (thioredoxin reductase 2)
- ZMAT4 (zinc finger matrin-type 4)
